Organism: Danio rerio
Source: ZFIN single-gene phenotypes, by affected structure or process
Aspect: zebrafish anatomy

Genes whose perturbation gives this phenotype (1):
- fmr1 (fragile X messenger ribonucleoprotein 1): (synapse assembly increased occurrence) fmr1<hu2787/hu2787> ZDB-PUB-151205-1

Phenotype: cholinergic neuron
A neuron that uses acetylcholine as a vesicular neurotransmitter.
Identifier: ZFA:0009060
Synonyms: cholinergic neurons
Parent terms: is a neuron
